# histidine decarboxylase activity

Organism: Sus scrofa
Source: Gene Ontology annotations
Aspect: molecular function
Evidence codes: IBA biological aspect of ancestor; IEA electronic annotation

Catalysis of the reaction: L-histidine = histamine + CO2.

Genes annotated directly (1):
- HDC (histidine decarboxylase): enables, IEA; IBA

Identifier: GO:0004398
Parent terms: is a carboxy-lyase activity
